IDD7 (AT1G55110) (part 2 of 2)
Arabidopsis thaliana, AGRIS AtRegNet

DAP-seq targets, PMID 27203113, continued:
AT4G16490, AT4G16550, AT4G16563, AT4G16610, AT4G16765, AT4G16770, AT4G16935, AT4G16980, AT4G17100, AT4G17240, AT4G17310, AT4G17420, AT4G17430, AT4G17470, AT4G17565, AT4G17670, AT4G17700, AT4G17790, AT4G17800, AT4G17810, AT4G18205, AT4G18260, AT4G18335, AT4G18422, AT4G18580,
AT4G18630, AT4G18680, AT4G18690, AT4G18820, AT4G18970, AT4G19095, AT4G19160, AT4G19220, AT4G19530, AT4G19570, AT4G19620, AT4G19730, AT4G19780, AT4G19900, AT4G19970, AT4G19980, AT4G20095, AT4G20210, AT4G20220, AT4G20390, AT4G20700, AT4G20840, AT4G21020, AT4G21216, AT4G21360,
AT4G21437, AT4G21700, AT4G21740, AT4G21745, AT4G21820, AT4G21910, AT4G21970, AT4G22020, AT4G22030, AT4G22050, AT4G22060, AT4G22165, AT4G22180, AT4G22190, AT4G22214, AT4G22265, AT4G22310, AT4G22360, AT4G22430, AT4G22470, AT4G22620, AT4G22730, AT4G22740, AT4G22750, AT4G22810,
AT4G22860, AT4G23030, AT4G23380, AT4G23432, AT4G23490, AT4G23510, AT4G23740, AT4G23820, AT4G24015, AT4G24025, AT4G24110, AT4G24200, AT4G24265, AT4G24480, AT4G24600, AT4G24700, AT4G24790, AT4G24810, AT4G25020, AT4G25280, AT4G25315, AT4G25320, AT4G25330, AT4G25410, AT4G25580,
AT4G26120, AT4G26130, AT4G26180, AT4G26340, AT4G26385, AT4G26400, AT4G26470, AT4G26910, AT4G26940, AT4G27250, AT4G27270, AT4G27570, AT4G27620, AT4G27660, AT4G27720, AT4G27810, AT4G27885, AT4G27900, AT4G28100, AT4G28170, AT4G28260, AT4G28370, AT4G28380, AT4G28550, AT4G28790,
AT4G28840, AT4G29090, AT4G29100, AT4G29103, AT4G29240, AT4G29310, AT4G30010, AT4G30020, AT4G30072, AT4G30130, AT4G30170, AT4G30180, AT4G30250, AT4G30350, AT4G30662, AT4G30880, AT4G30940, AT4G31330, AT4G31350, AT4G31430, AT4G31615, AT4G31805, AT4G31880, AT4G31890, AT4G32105,
AT4G32110, AT4G32175, AT4G32390, AT4G32475, AT4G32530, AT4G32610, AT4G32800, AT4G32860, AT4G32924, AT4G33040, AT4G33145, AT4G33380, AT4G33440, AT4G33490, AT4G33800, AT4G33830, AT4G33890, AT4G33960, AT4G33980, AT4G34103, AT4G34180, AT4G34280, AT4G34480, AT4G34588, AT4G35070,
AT4G35660, AT4G35670, AT4G35980, AT4G35985, AT4G36000, AT4G36080, AT4G36170, AT4G36430, AT4G36520, AT4G36600, AT4G36610, AT4G36635, AT4G36648, AT4G36820, AT4G36850, AT4G36860, AT4G36960, AT4G36970, AT4G37100, AT4G37190, AT4G37235, AT4G37240, AT4G37550, AT4G37560, AT4G37608,
AT4G37810, AT4G38040, AT4G38060, AT4G38120, AT4G38340, AT4G38660, AT4G38760, AT4G38810, AT4G38825, AT4G38860, AT4G38890, AT4G38930, AT4G39170, AT4G39360, AT4G39380, AT4G39680, AT4G39810, AT4G39900, AT4G39985, AT4G40050, AT4G40080, AT5G01150, AT5G01210, AT5G01230, AT5G01250,
AT5G01300, AT5G01440, AT5G01445, AT5G01650, AT5G01740, AT5G01760, AT5G01849, AT5G02070, AT5G02230, AT5G02420, AT5G02460, AT5G02540, AT5G02570, AT5G02590, AT5G02700, AT5G02710, AT5G03060, AT5G03130, AT5G03204, AT5G03230, AT5G03370, AT5G03610, AT5G03660, AT5G03668, AT5G03700,
AT5G03870, AT5G04310, AT5G04380, AT5G04460, AT5G04780, AT5G04810, AT5G04920, AT5G05025, AT5G05090, AT5G05180, AT5G05350, AT5G05530, AT5G05600, AT5G05640, AT5G05657, AT5G05795, AT5G05840, AT5G05910, AT5G05965, AT5G06043, AT5G06210, AT5G06260, AT5G06330, AT5G06660, AT5G06685,
AT5G06750, AT5G06980, AT5G07020, AT5G07090, AT5G07160, AT5G07260, AT5G07580, AT5G08230, AT5G08520, AT5G09210, AT5G09430, AT5G09500, AT5G09630, AT5G10190, AT5G10200, AT5G10570, AT5G10580, AT5G10820, AT5G10830, AT5G11230, AT5G11350, AT5G11360, AT5G11400, AT5G11460, AT5G11470,
AT5G11475, AT5G11560, AT5G11650, AT5G11880, AT5G11910, AT5G11930, AT5G12000, AT5G12050, AT5G12236, AT5G12400, AT5G12910, AT5G12930, AT5G13225, AT5G13250, AT5G13360, AT5G13620, AT5G13810, AT5G14130, AT5G14230, AT5G14360, AT5G14390, AT5G14470, AT5G14600, AT5G14700, AT5G14730,
AT5G14890, AT5G15040, AT5G15240, AT5G15265, AT5G15340, AT5G15390, AT5G15610, AT5G15670, AT5G15740, AT5G16240, AT5G16300, AT5G16450, AT5G16920, AT5G16980, AT5G16990, AT5G17010, AT5G17262, AT5G17340, AT5G17410, AT5G17740, AT5G17760, AT5G17795, AT5G18015, AT5G18220, AT5G18260,
AT5G18310, AT5G18380, AT5G18450, AT5G18525, AT5G18590, AT5G18640, AT5G18700, AT5G18760, AT5G18840, AT5G18900, AT5G18920, AT5G18990, AT5G19070, AT5G19165, AT5G19221, AT5G19250, AT5G19480, AT5G19700, AT5G19810, AT5G20110, AT5G20120, AT5G20170, AT5G20440, AT5G20560, AT5G20700,
AT5G20740, AT5G20820, AT5G21100, AT5G21105, AT5G21110, AT5G21940, AT5G22020, AT5G22090, AT5G22560, AT5G22720, AT5G23027, AT5G23490, AT5G23610, AT5G23850, AT5G24320, AT5G24390, AT5G24870, AT5G25030, AT5G25080, AT5G25170, AT5G25230, AT5G25305, AT5G25360, AT5G25430, AT5G25490,
AT5G25770, AT5G25820, AT5G25955, AT5G25990, AT5G26146, AT5G26150, AT5G26220, AT5G26617, AT5G26622, AT5G26700, AT5G26731, AT5G26749, AT5G26790, AT5G27043, AT5G27220, AT5G27247, AT5G27290, AT5G27830, AT5G27950, AT5G28060, AT5G28165, AT5G28237, AT5G28253, AT5G28469, AT5G28491,
AT5G28523, AT5G28560, AT5G28570, AT5G28635, AT5G28642, AT5G28823, AT5G28830, AT5G28888, AT5G28920, AT5G28937, AT5G29020, AT5G29054, AT5G29602, AT5G30490, AT5G30495, AT5G30545, AT5G31804, AT5G32600, AT5G33260, AT5G33330, AT5G33715, AT5G33898, AT5G35110, AT5G35116, AT5G35240,
AT5G35340, AT5G35405, AT5G35495, AT5G35530, AT5G35560, AT5G35732, AT5G35780, AT5G35798, AT5G35870, AT5G35930, AT5G35965, AT5G35995, AT5G36010, AT5G36015, AT5G36100, AT5G36160, AT5G36260, AT5G36903, AT5G36937, AT5G36960, AT5G37145, AT5G37160, AT5G37240, AT5G37442, AT5G37478,
AT5G37530, AT5G37590, AT5G37610, AT5G37740, AT5G37790, AT5G37880, AT5G37930, AT5G38000, AT5G38030, AT5G38040, AT5G38090, AT5G38160, AT5G38195, AT5G38230, AT5G38260, AT5G38570, AT5G38590, AT5G38610, AT5G38690, AT5G38710, AT5G38720, AT5G38850, AT5G38870, AT5G39090, AT5G39220,
AT5G39370, AT5G39471, AT5G39533, AT5G39580, AT5G39785, AT5G39895, AT5G40000, AT5G40030, AT5G40040, AT5G40050, AT5G40090, AT5G40140, AT5G40316, AT5G40340, AT5G40450, AT5G40460, AT5G40540, AT5G40690, AT5G40790, AT5G40847, AT5G40920, AT5G40945, AT5G41050, AT5G41140, AT5G41180,
AT5G41460, AT5G41614, AT5G41630, AT5G41680, AT5G41730, AT5G41740, AT5G41774, AT5G41810, AT5G42010, AT5G42060, AT5G42092, AT5G42170, AT5G42190, AT5G42223, AT5G42232, AT5G42250, AT5G42290, AT5G42405, AT5G42530, AT5G42591, AT5G42655, AT5G43066, AT5G43105, AT5G43140, AT5G43180,
AT5G43196, AT5G43260, AT5G43390, AT5G43440, AT5G43535, AT5G43695, AT5G43740, AT5G43800, AT5G43910, AT5G43920, AT5G44090, AT5G44150, AT5G44350, AT5G44360, AT5G44575, AT5G44585, AT5G44600, AT5G44680, AT5G44820, AT5G45200, AT5G45240, AT5G45660, AT5G45700, AT5G45760, AT5G45780,
AT5G46000, AT5G46140, AT5G46190, AT5G46300, AT5G46720, AT5G46871, AT5G46900, AT5G46915, AT5G47020, AT5G47050, AT5G47060, AT5G47130, AT5G47550, AT5G47570, AT5G47700, AT5G47970, AT5G48110, AT5G48200, AT5G48240, AT5G48310, AT5G48385, AT5G48480, AT5G48605, AT5G48610, AT5G48660,
AT5G48790, AT5G48960, AT5G49100, AT5G49110, AT5G49120, AT5G49215, AT5G49525, AT5G49540, AT5G49580, AT5G49680, AT5G49690, AT5G49710, AT5G49840, AT5G49920, AT5G50100, AT5G50120, AT5G50150, AT5G50170, AT5G50350, AT5G50760, AT5G50915, AT5G51340, AT5G51520, AT5G51580, AT5G51670,
AT5G51730, AT5G51812, AT5G51950, AT5G51980, AT5G52020, AT5G52050, AT5G52065, AT5G52180, AT5G52390, AT5G52410, AT5G52750, AT5G52815, AT5G52840, AT5G52850, AT5G52882, AT5G52890, AT5G53010, AT5G53380, AT5G53410, AT5G53420, AT5G53440, AT5G53588, AT5G53590, AT5G54064, AT5G54400,
AT5G54531, AT5G54569, AT5G54585, AT5G54750, AT5G54780, AT5G54930, AT5G55040, AT5G55050, AT5G55180, AT5G55270, AT5G55340, AT5G55370, AT5G55410, AT5G55505, AT5G55570, AT5G55660, AT5G55670, AT5G55720, AT5G55750, AT5G55770, AT5G55830, AT5G55840, AT5G56140, AT5G56310, AT5G56350,
AT5G56369, AT5G56530, AT5G56810, AT5G56850, AT5G56890, AT5G56960, AT5G56980, AT5G57100, AT5G57123, AT5G57150, AT5G57210, AT5G57580, AT5G57625, AT5G57670, AT5G57700, AT5G57710, AT5G57720, AT5G57785, AT5G57890, AT5G58090, AT5G58110, AT5G58410, AT5G58450, AT5G58660, AT5G58750,
AT5G58784, AT5G58880, AT5G58930, AT5G59020, AT5G59360, AT5G59480, AT5G59630, AT5G59700, AT5G59732, AT5G60370, AT5G60400, AT5G60460, AT5G60570, AT5G60680, AT5G60730, AT5G60760, AT5G60800, AT5G61190, AT5G61260, AT5G61280, AT5G61310, AT5G61330, AT5G61412, AT5G61470, AT5G61490,
AT5G61560, AT5G61570, AT5G61660, AT5G61670, AT5G61890, AT5G61970, AT5G62030, AT5G62340, AT5G62360, AT5G62370, AT5G62570, AT5G62830, AT5G62950, AT5G62960, AT5G63087, AT5G63230, AT5G63350, AT5G63410, AT5G63440, AT5G63490, AT5G63680, AT5G64150, AT5G64250, AT5G64420, AT5G64550,
AT5G64552, AT5G64735, AT5G65040, AT5G65220, AT5G65340, AT5G65380, AT5G65445, AT5G65470, AT5G65590, AT5G65740, AT5G65925, AT5G65950, AT5G65960, AT5G66260, AT5G66330, AT5G66340, AT5G66390, AT5G66540, AT5G66560, AT5G66580, AT5G66720, AT5G66820, AT5G66860, AT5G66910, AT5G66940,
AT5G66985, AT5G67170, AT5G67350, AT5G67410, AT5G67411, AT5G67540, AT5MAT, ATAF1, ATAF2, ATB BETA, ATCHX5, ATCSLA15, ATE1, ATG12A, ATG13, ATG18H, ATG8G, ATGP4, ATH1, ATHM2, ATI1, AtIPCS1, ATK4, ATKRS-1, ATL15,
ATL2, ATL3, ATL43, ATM, ATMAP4K ALPHA1, ATMAP65-6, ATMDAR2, ATML1, AtMYB103, ATNTH1, ATOZI1, ATPC1, ATPI4K ALPHA, ATPMEPCRB, ATRX, ATS1, ATS3, ATS9, ATSAC1B, ATSDI1, ATTPPA, ATUBC2-1, ATWHY2, ATX1, ATXRCC1,
AUR2, AXL, AXR3, AXS2, BAG1, BAG2, BAG7, BAK1, BAM1, BAM3, BAM5, BAP1, BARS1, BAS1, BBM, BBX10, BBX15, BBX17, BBX27, BCAT4, BEE1, BEE3, BEN1, BGAL1, BGAL10,
BGAL14, BGAL3, BGLU11, BGLU21, BGLU22, BGLU28, BGLU36, BGLU47, BGLU8, bHLH071, BHLH101, BIN4, BIOF, BLH1, BLH7, BLH8, BMY3, BNQ2, BOP1, BPA1, BPC1, BRG1, BRI1, BRL2, BRL3,
BRM, BRU6, BRX, BRXL4, BSMT1, BT1, BT4, BTI3, BUBR1, BUD2, BZIP27, bZIP3, bZIP4, bZIP42, bZIP44, bZIP75, BZIP9, BZO2H3, CAB1, CAC2, CALS1, CAM1, CAMS1, Cand7, CAO,
CARA, CARB, CAT3, CAT6, CAT7, CAX7, CB5-B, CB5-D, CBF1, CBF4, CBL10, CCC1, CCD8, CcdA, CCR1, CCT, CCT1, CCX4, CDG1, CDI, CDKB1;1, CDKC2, CDKC;1, CDPK19, CEP3,
CER3, CESA9, CHAL, CHAT, CHLM, CHX12, CHX15, CHX17, CHX18, CID12, CINV2, CIPK12, CIPK13, CIPK15, CIPK18, CIPK21, CIPK25, CIPK26, CIPK5, CIPK9, CKL6, CLA1, CLASP, CLC-C, CLE11,
CLE16, CLE17, CLE4, CLE40, CLE43, CLE45, CLE5, CLL2, CLV1, CM1, CML11, CNBT1, CNGC4, CNI1, COAD, COI1, COL5, COPT6, CP1, CP12-2, CPK23, CPK27, CPK29, CPK9, CPT,
CR4, CR88, CRC, CRF11, CRF2, CRF3, CRF5, CRK2, CRK3, CRK40, CRLK1, CRR21, CRR4, CRR42, CRS1, CRT3, CRU3, CSI1, CSLA02, CSLA03, CSLA07, CSLB03, CSLC04, CTL2, CTR1,
CuAO1, CVL1, CVP2, CWINV5, CYCA2;3, CYCB2;3, CYCD3;1, cycp3;1, CYCP3;2, CYCP4;1, CYP702A3, CYP704A1, CYP704A2, CYP704B1, CYP705A13, CYP705A24, CYP705A25, CYP706A1, CYP707A1, CYP707A2, CYP709B1, CYP710A4, CYP714A2, CYP715A1, CYP718,
CYP71A27, CYP71B14, CYP71B2, CYP71B26, CYP71B27, CYP71B33, CYP71B36, CYP71B4, CYP71B7, CYP72C1, CYP735A2, CYP76C4, CYP76G1, CYP78A7, CYP79B3, CYP79F1, CYP81D5, CYP81F2, CYP83B1, CYP84A4, CYP86C1, CYP86C2, CYP93D1, CYP94B2, CYP94B3,
CYP94D1, CYP96A1, CYP96A12, CYSC1, CYSD2, DABB1, DAG1, DAL1, DAR7, DAW1, DAYSLEEPER, DBE1, ddf2, DEAR2, DEAR3, DEG1, DEG2, DES1, DGAT3, DGL, DGL1, DGS1, DIN4, DIP2, DIR1,
DIS2, DL1, DML1, DMP2, DMR6, DNMT2, DOF2, DOF2.4, DOF6, DOG1, DOGT1, DOT2, DPBF2, DPL1, DREB1A, DREB26, DREB2C, DRP5A, DWA3, DWF1, DXPS1, DXR, E12A11, E2F3, EB1C,
EBP, EC1.5, ECT10, ECT3, ECT8, EDA1, EDA12, EDA31, EDA40, EDA9, EDR2, EDS5, EEL, EER4, EGL3, EHD1, EHD2, EIF4A1, EIF4B2, EIL2, ELC, ELF4-L1, ELIP2, EMB1006, emb1129,
emb1379, emb1974, EMB2083, emb2204, emb2444, EMB25, EMB2654, EMB2729, emb2731, emb2739, EMB2773, EMB2775, EMB2813, EMB3103, EMB3129, EML3, ENODL15, ENODL16, ENT7, EOL1, EPC1, EPR1, ERDL6, ERF1, ERF10,
ERF104, ERF12, ERF14, ERF15, ERF38, ERF8, ERL1, ERO2, ERS2, Erv1, ESC, ESE3, ESL1, ETG1, EXL2, EXL3, EXLB1, EXO70F1, EXO70H2, EXO70H8, EXPA1, EXPA10, EXPA11, EXPA8, EXPA9,
EXT4, F8H, FACT, FAD2, FAD3, FAD8, FAF1, FAH1, FAO3, FAS4, FBA4, FBP, FCA, FDM3, FES1, FEY, Fh5, FH8, FIB4, FIM1, FIP1, FIP1[V], FKBP53, FLA15, FLA17,
FLA18, FLA7, FLN1, FLP1, FMO GS-OX1, FOP1, FPA, FRA3, FRO1, FRO6, FRO8, FRS11, FRU, FTIP1, FTSH8, FUC95A, FUM1, FUR1, FUS9, FUT2, FYPP1, FZL, G3Pp5, GA1, GA2,
GA20OX1, GA20OX2, GA2OX4, GA3OX1, GA3OX2, GA3OX3, GAE6, GALK, GALS3, GAPC1, GAPCP-2, GASA1, GATA12, GATA13, GATA15, GATA16, GATA20, GATA27, GATA29, GAUT13, GBF1, GBF6, GC1, GCR1, GDU2,
GDU5, GGP1, GGPS2, GH3.1, GH9A4, GH9B1, GH9B13, GH9C2, GH9C3, GID1A, GID1B, GIK, GK-1, GL3, GlcNAc1pUT2, GLIP2, GLK2, GLN1.3, GLR1.4, GLR2.1, GLR2.7, GLTP2, GLTP3, GLU2, GMI1,
GNL2, GONST4, GOX1, GP ALPHA 1, GPAT2, GPAT3, GPK1, GPT1, GPT2, GR-RBP5, GR1, GRF1, GRF5, GRF8, GRI, GRP23, GRP3S, GRP9, GRX4, GRXS13, GSNAP, GSTF11, GSTF3, GSTU16, GSTU23,
GSTU26, GSTU9, GTF2H2, GTG1, GTR1, GTR2, GUS2, GXMT1, HA2, HAC4, HAM2, HAOX1, HAOX2, HAP8, HAT1, HAT14, HAT22, HAT9, HB-1, HB-12, HB-3, HB-7, HB18, HB2, HB21,
HB22, HB33, HB4, HB51, HB53, HBP1, HBT, HCAR, HCC1, HCF136, HCF153, HCF164, HCS1, HDA14, HDG11, HDG7, HGL1, HIK, HIPP27, HISN6B, HK2, HKL3, HMA2, HMGB3, HMGB5,
HMGB6, HMGS, HMT-1, HOG1, HOL1, HOL2, HPL1, HS1, HSBP, HSFB4, HVA22A, HVA22F, HXK3, HYP1, IAA1, IAA13, IAA7, IAMT1, IAR4, IBR5, ICDH, IDD1, IDD11, IDD14, IDD16,
IDD2, IDD5, IDD7, IDH-IV, IDL1, ILL3, IMPA-8, INT1, INT4, INVH, IPT1, IPT3, IQD1, IQD16, iqd2, IQD22, IQD24, IQD25, iqd32, iqd33, IRT2, IRX12, IRX15, ISA1, JAC1,
JMJ18, KAN, KAN2, KAO2, KCO2, KCO5, KCS1, KCS12, KCS3, KCS4, KCS6, KDR, KICP-02, KIS, KLCR3, KMS2, KNAT2, KNAT4, KNU, KRP2, KT2, KTF1, KUP11, KUP3, KUP5,
KUP6, LAC1, LACS1, LACS4, LACS9, LARP1a, LARP6a, LAS, LAS1, LATE, LAX1, LBD11, LBD21, LBD29, LBD38, LBD40, LBD41, LBO1, LCR, LCR10, LCR16, LCR29, LCR31, LCR32, LCR36,
LCR60, LCR7, LD, LGT5, LGT8, LHCA2, LHT7, LHW, LIF2, LIG1, LINC1, LNG2, LOG1, LOG2, LOH2, LOL1, LOX2, LOX4, LOX5, LPP4, LPPgamma, LRE, LrgB, LRL1, LSF1,
LSH10, LSH3, LSM8, LTP3, LUG, LUP1, LUP5, LYK3, LysoPL2, MAF5, MAK10, MAKR5, MAKR6, MAP70-1, MAP70-4, MAP70-5, MAX2, MBD1, MBD12, MBD13, MBD9, MC9, MCCA, MCM5, MCM9,
MCT1, MDAR6, MED10A, MED19A, MEE22, MEE26, MEE29, MEE44, MEE55, MEE69, MEE8, MEMB12, MES19, MES7, MFDX2, MGL, MIA40, MIOX2, MIPS1, MIR156g, MIR160c, MIR163, MIR166c, MIR166g, MIR167d,
MIR168a, MIR170, MIR171b, MIR171c, MIR394b, MIR395e, MIR397a, MIR404, MIR408, MIR414, MIR426, MIR447b, MIR823, MIR832, MIR837, MIR852, MIR863, MKK8, MKP1, ML4, MLO2, MLP329, MMT, MOL1, MPK14,
MPK17, MPS1, MRE11, MRLK, MRN1, MRPL11, MS2, MS3, MSI3, MSL10, MSL5, MSL6, MSRB1, MSRB2, MSS1, MT2A, MT3, MTA, MTM1, MTO1, MTR4, MUB1, MUG6, MUM2, MUS81,
MYB1, MYB101, MYB105, MYB107, MYB108, MYB11, MYB110, MYB117, MYB118, MYB12, MYB13, MYB19, MYB21, MYB26, MYB3, MYB305, MYB31, MYB33, MYB36, MYB37, MYB4, MYB40, MYB43, MYB48, MYB49,
MYB53, MYB55, MYB56, MYB59, MYB61, MYB66, MYB68, MYB70, MYB73, MYB77, MYB81, MYB86, MYB90, MYB92, MYB94, MYB96, MYB98, MYBC1, MYBR1, MYC2, NAC003, NAC004, NAC012, NAC014, NAC016,
NAC023, NAC038, NAC047, NAC049, NAC060, NAC061, NAC074, NAC075, NAC077, NAC1, NAC101, NAC103, NAC6, NADK1, NADK3, NADP-ME1, NAI2, NAK, NAKR2, NANA, NAP, NAP1;3, NAT12, NATA1, NBR1,
NCED5, NCED6, NCED9, NCRK, NDA2, NDB3, NDC1, NDL2, NDPK1, NEK2, NEK3, Nek7, NET1D, NET2D, NET3A, NET4A, NF-YB3, NGA2, NHX2, NHX3, NIA1, NIA2, NIC1, NIG1, NIH,
NIP1, NIP1;2, NLM1, NLP7, NMT2, NOV, NP3, NPC2, NPGR2, NPR3, NPSN12, NRAMP3, NRPB3, NRPD4, NRT1.1, NRT1.5, NRT1.6, NRT1.7, NRT1.8, NRT2.2, NRT2.3, NRT2:1, NS1, NST-K1, NST1,
NTL8, NTL9, NTMC2T2.1, NTMC2T6.2, NTT, NTT1, NUB, NUC, NUDT17, NUDT18, NUDT22, NUDX25, NUP1, OBP1, OEP80, OFP12, OFP15, OFP16, OPR3, OPS, OPT4, OPT6, ORP1D, OWL1, OZF1,
OZF2, P1R1, P4H5, P58IPK, P5CS2, PA200, PAB5, PAB7, PAD2, PAE1, PAE2, PAN, PAO1, PAO3, PAO5, PAP10, PAP18, PAP19, PAP2, PAP28, PBE1, PBS2, PCAP1, PCR2, PDCB5,
PDE318, PDE340, PDE345, PDF2, PDIL5-1, PDK, PDLP8, PEPR2, PERK14, PERK15, PERK2, PES2, PEX1, PFA-DSP1, PFD3, PG1, PG2, PGL1, PGL2, PGM2, PGP1, PGSIP3, PGSIP8, PHB, PHB1,
PHB3, PHO2, Phox2, Phox3, Phox4, PHT1;4, PHT1;7, PHYB, PHYD, PI4K GAMMA 1, PI4K GAMMA 7, PIF4, PIL1, PIL2, PIL5, PIN1, PIP5K1, PIPK11, PKP-BETA1, PKR2, PKS4, PLA-I{beta]2, PLA-I{gamma}1, PLAT1, PLAT3,
PLC5, PLL1, PLP4, PLP5, PLP6, PLP8, PLPB, PLR1, PLT2, PMAT1, PMDH1, PME1, PME3, PME5, PME61, PMEPCRA, PMI1, PMR6, POLD4, POLGAMMA1, POLGAMMA2, POM1, POP2, PP2-A15, PP2-B1,
PP5.2, PP7, PPa2, PPa3, PPa4, PPa5, PPC2, PPC3, PPI1, PPI2, PQL3, PRA1.B3, PRA1.G2, PRAF1, PRE5, PRHA, PRIN2, PRK6, PRMT11, PROT2, ProT3, PRP3, PRP39, PRP40C, PRS,
PSAH2, PSD3, PSK6, PSY1, PSY1R, PTAC12, PTAC3, PTAC4, PTR3, PTR5, PTR6, PUB12, PUB17, PUB25, PUB26, PUM11, PUM2, PUM22, PUM9, PUMP1, PUP1, PUP12, PUP19, PUP4, PUP5,
PYL1, PYL11, PYL2, PYR1, QUA3, QUL1, QWRF8, RA-5, RAB1C, RAB28, RAB7A, RAB7B, RABA1g, RABA2c, RABA2D, RABA3, RABA5E, RABB1a, RABE1b, RABG3c, RABH1d, RAC10, RAD23A, RAD23D, RAD4,
RAD5, RAD51B, RALFL11, RALFL15, RALFL24, RALFL8, RAP2.10, RAP2.7, RAV1, RbcX2, RBL6, RBP-DR1, RBP45A, RBR1, RCAR3, RCE1, RCY1, RD28, REP, REV, REV3, RFC1, RFI2, RGE1, RGF2,
RHA1, RHD6, RHL2, RHS6, RHS8, RIC10, RIC3, RIE1, RIF10, RIK, RIN3, RING, RING1A, RK3, RKD2, RL2, RLK, RLK4, RLP11, RLP18, RLP23, RLP29, RLP38, RLP7, RLT2,
RMA2, RNR1, ROC3, ROP2, ROPGAP3, ROPGEF11, ROPGEF14, ROPGEF2, ROPGEF7, ROS3, ROT4, RPI2, RPL, RPL12-B, RPL15, RPL34, RPN10, RPP5, RPS17, RPS28, RPS4, RPS5B, RPT1A, RPT2, RS2Z33,
RS31a, RSH2, RSH4, RSZ22, RTFL12, RTFL13, RTFL16, RTFL2, RTFL20, RTFL21, RTFL4, RXF12, RXF26, SAC8, SAG12, SAG20, SAG29, SAMC1, SAMDC, SAUR21, SAUR36, SAUR9, SCE1, SCL3, SCL33,
scpl10, SCPL12, SCPL13, scpl18, scpl20, scpl31, SCPL34, scpl35, scpl36, scpl38, scpl46, SCPL51, SCRL11, SCRL5, SCRL8, SD2-5, SDC, SDG20, SDG40, SDN3, SDP1-LIKE, SE, SEC, SEC6, SEOR1,
SEP2, SERK2, SESA5, SETH5, SETH6, SEX1, SFC, SFP2, SFR2, SGB1, SGR2, SGR5, SGT1B, SHI, SHL1, SHM1, SHM6, SHM7, SIG2, SINAT2, SIP4, SIRANBP, SK13, SK18, SK41,
SKP2B, sks7, SKU5, SLAH2, SLAH4, SLD1, SLP2, SLP3, SLY1, SMC2, SMO1-1, SMO2-1, SMT3, SMZ, SNL2, SNL4, SNOR77, SnRK1.3, SNRK2-8, SNRK2.2, SNRK2.9, SOB3, SOFL1, SOM, SP1L5,
SPA3, SPA4, SPCH, SPL2, SPL4, SPPL3, SPPL5, SPR1, SPT, SPY, SQE3, SR1, SR45a, SRF3, SRF6, SRF8, SRS4, SRS5, SS4, SSP4, ST2A, STH, STP12, STP14, STT3A,
SUE4, SULTR1;1, SULTR3;1, SUVH1, SUVR1, SVR1, SVR3, SVR7, SWEET1, SWEET12, SWEET17, SWEET2, SWEET6, SWEET7, SWEETIE, SWI3B, SYP124, SZF1, TAF12, TAF4, TAFII15, TAFII59, TAG1, TAP46, TAPX,
TASIR-ARF, TBL10, TBL18, TBL26, TBL30, TBL37, TBL38, TBL41, TBL45, TBL7, TCP1, TCP20, TCP4, TDT, TEM1, TET13, TET16, TET3, TEX1, TGA1, THA1, THI2.1, THI2.2, TIC55-II, TIL1,
TIM, TIM44-1, TIP2;3, TKI1, TLP1, TMKL1, TMM, TMN1, TMT1, TMT3, tny, TO2, TOC159, TOM2A, TOM3, TOP1ALPHA, TOP1BETA, TOPP4, TOPP6, TPC1, TPD1, TPP2, TPPB, TPPC, TPPD,
TPPF, TPPJ, TPR1, TPR13, TPR2, TPR9, TPS10, TPS4, TPX1, TRB3, TRE1, TRFL5, TRI, TRM13, TRM14, TRM23, TRM28, TRM34, TRM6, TRM9, TROL, TRXF2, TRZ1, TSD2, TT10,
TT5, TT8, TTG1, TTL2, TTL4, TTN5, TTN7, TUA3, TUB2, TUB8, Tudor2, TY1, UAP56a, UBC23, UBC6, UBP12, UBP13, UBP18, UCL1, UFO, UGE3, UGP1, UGP2, UGT71C1, UGT71C2,
UGT72B3, UGT72E2, UGT73C6, UGT73D1, UGT74F2, UGT76E1, UGT76E11, UGT76E12, UGT84A1, UGT84A2, UGT85A1, UMAMIT13, UMAMIT15, UMAMIT16-psi, UMAMIT19, UMAMIT21, UMAMIT30, UMAMIT31, UMAMIT36, UMAMIT42, UMAMIT43-psi, UMAMIT44, UMAMIT6, UMAMIT8, UMAMIT9,
UNE2, UNG, UPL1, UPL6, USPL1, UTR1, UTR2, UVH1, UVH3, VAB3, VAG2, VAMP725, VAMP726, VAT1, VCS, VFB1, VHA-A1, VHA-A2, VHA-A3, VHA-E2, VIN3, VIP2, VIP4, VLN1, VLN2,
VND7, VPS26A, VRN1, VSP2, VTE5, WAVH1, WES1, WIP2, WNK10, WNK2, WOX1, WOX13, WR3, WRI1, WRKY11, WRKY22, WRKY23, WRKY26, WRKY27, WRKY29, WRKY33, WRKY35, WRKY36, WRKY4, WRKY42,
WRKY48, WRKY49, WRKY54, WRKY58, WRKY62, WRKY66, WRKY69, WRKY9, XERICO, XF1, XIJ, XLG1, XND1, XPO1A, XRCC2, XTH15, XTH25, XTH29, XTH3, XTH31, XTH32, XTH33, XTH4, XTR6, YAB2,
YAK1, YLS7, YSL5, YSL8, YUC2, YUC3, YUC5, ZAP1, ZEU1, ZF14, ZF2, ZFHD1, ZFN1, ZFP3, ZFP4, ZFP8, ZIP11, ZIP12, ZIP3, ZIP5, ZIP8, ZPR1, ZW18
